congenital hydrocephalus 3
Homo sapiens, Alliance of Genome Resources disease annotations

A congenital hydrocephalus that has material basis in homozygous mutation in the WDR81 gene on chromosome 17p13.

Identifier: DOID:0070684
Synonyms: Congenital Hydrocephalus 3, with Brain Anomalies; HYC3; HYDROCEPHALUS, NONSYNDROMIC, AUTOSOMAL RECESSIVE 3
Parent terms: is a autosomal recessive disease; is a congenital hydrocephalus
Evidence codes: IAGP association of genotype and phenotype

Associated genes (1):
- WDR81 (WD repeat domain 81): implicated, IAGP
